mitochondrial DNA depletion syndrome 5
Homo sapiens, Alliance of Genome Resources disease annotations

A mitochondrial DNA depletion syndrome that is characterized by infantile onset of hypotonia, progressive neurologic deterioration, a hyperkinetic-dystonic movement disorder, external ophthalmoplegia, deafness, and variable renal tubular dysfunction, and has material basis in autosomal recessive inheritance of homozygous or compound heterozygous mutation in the beta subunit of the succinate-CoA ligase gene on chromosome 13q14.

Identifier: DOID:0080124
Synonyms: mitochondrial DNA depletion syndrome 5 (encephalomyopathic with or without methylmalonic aciduria); MITOCHONDRIAL DNA DEPLETION SYNDROME, ENCEPHALOMYOPATHIC FORM WITH METHYLMALONIC ACIDURIA; mitochondrial DNA depletion syndrome, encephalomyopathic form, with methylmalonic aciduria, autosomal recessive; mitochondrial DNA depletion syndrome, encephalomyopathic form, with or without methylmalonic aciduria, autosomal recessive, SUCLA2-related; MTDPS5; SUCLA2-RELATED CONDITION
Parent terms: is a autosomal recessive disease; is a mitochondrial DNA depletion syndrome; is a mitochondrial encephalomyopathy; is a amino acid metabolic disorder
Evidence codes: IAGP association of genotype and phenotype; IEA electronic annotation

Associated genes (1):
- SUCLA2 (succinate-CoA ligase ADP-forming subunit beta): implicated, IAGP | implicated via orthology, IEA based on Sucla2 (Mmu)
